Compounds and their targets, DGIdb
Organism: Homo sapiens

BMS-779788: NR1H2 (agonist; ChEMBL)
HYODEOXYCHOLIC_ACID: NR1H2 (agonist; ChEMBL); NR1H3 (agonist; ChEMBL)
24(S), 25-EPOXYCHOLESTEROL: NR1H2 (agonist; GuideToPharmacology); NR1H3 (agonist; GuideToPharmacology)
24(S)-HYDROXYCHOLESTEROL: NR1H2 (agonist; GuideToPharmacology); NR1H3 (agonist; GuideToPharmacology)
COMPOUND 17L [PMID: 26288691]: NR1H2 (inhibitor; GuideToPharmacology)
BMS-852927: NR1H2 (modulator; ChEMBL); NR1H3 (modulator; ChEMBL)
GSK9772: NR1H2 (modulator; DTC, GuideToPharmacology); NR1H3 (DTC)
RICCARDI C: NR1H3 (DTC)
22(S)-HYDROXYCHOLESTEROL: NR1H3 (DTC); NPC1 (DTC); NR1H2 (DTC)
ETHYL 2,4,6-TRIHYDROXYBENZOATE: NR1H3 (DTC); NR1H2 (DTC)
67S: NR1H3 (TTD)
BDBM50177012: NR1H3 (TTD)
US9006244, E1: NR1H3 (TTD)
US9073931, E3: NR1H3 (TTD)
BDBM50177019: NR1H3 (TTD)
US9006244, E2a: NR1H3 (TTD)
US9006244, E2b: NR1H3 (TTD)
US9073931, E1: NR1H3 (TTD)
US9073931, E2: NR1H3 (TTD)
CS-8080: NR1H3 (agonist; ChEMBL); NR1H2 (agonist; ChEMBL)
ABEQUOLIXRON: NR1H3 (agonist; ChEMBL); NR1H2 (agonist; ChEMBL)
ROVAZOLAC: NR1H3 (agonist; ChEMBL); NR1H2 (agonist; ChEMBL, GuideToPharmacology)
DESMOSTEROL: NR1H3 (agonist; DTC, GuideToPharmacology); NR1H2 (agonist; DTC, GuideToPharmacology)
27-HYDROXYCHOLESTEROL: NR1H3 (agonist; GuideToPharmacology); GPR183 (agonist; GuideToPharmacology); NR1H2 (agonist; GuideToPharmacology)
ACETYL-PODOCARPIC DIMER: NR1H3 (agonist; GuideToPharmacology); NR1H2 (agonist; GuideToPharmacology)
IMB-808: NR1H3 (agonist; GuideToPharmacology); NR1H2 (agonist; GuideToPharmacology)
AZ12260493: NR1H3 (agonist; GuideToPharmacology); NR1H2 (agonist; GuideToPharmacology)
GSK2033: NR1H3 (inhibitor; GuideToPharmacology); NR1H2 (inhibitor; GuideToPharmacology)
CRYPTOCHINONE B: NR1H4 (DTC)
12-EPISCALARIN: NR1H4 (DTC)
LUCIDUMOL A: NR1H4 (DTC)
TUBERATOLIDE A: NR1H4 (DTC)
GANODERIC ACID TR: NR1H4 (DTC)
2'-EPI-TUBERATOLIDE B: NR1H4 (DTC)
TUBERATOLIDE B: NR1H4 (DTC)
7-O-METHYLCRYPTOCHINONE A: NR1H4 (DTC)
(R)-SARGACHROMENOL: NR1H4 (DTC)
(S)-SARGACHROMENOL: NR1H4 (DTC)
GANODERMANONTRIOL: NR1H4 (DTC)
7-O-METHYLCRYPTOCHINONE B: NR1H4 (DTC)
